# FOXJ1 (forkhead box J1)

Organism: Homo sapiens
Source: ChEA3 tissue library, lung
Content: genes co-expressed with the factor in samples of this tissue

Co-expressed genes (300):
GAS2L2, CFAP73, CCDC17, LRRC46, CIMIP2B, CCDC78, CAPS, CFAP65, CFAP90, C11orf16, SPEF1, CDHR3, CFAP43, TEKT2, ERICH3, LRRC10B, CFAP52, MAPK15, CFAP91, DNAAF1, ZBBX, CFAP276, HSPD1P21, DNAI1, DRC1,
LRRC23, TEKT1, CFAP70, RP11-467J12.4, SPAG8, LRRC71, GPR162, CIMIP1, ODAD1, CIMAP3, STOML3, CFAP53, SCGB1A1, CFAP57, DRC3, NHLRC4, MS4A8, CIBAR2, VWA3A, CR392000.1, PLEKHG7, ALOX15, RSPH1, TSPAN19, LDLRAD1,
WDR38, PRR29, CCDC146, CFAP157, C6orf118, ODAD2, DLEC1, DCDC2B, C7orf57, SPATA18, DNAI2, TPPP3, MARCHF10, RSPH4A, UBXN10, NSUN7, WFDC6, PLEKHS1, CD164L2, CFAP126, CIMAP1B, FAM216B, SAXO2, FANK1, SPAG6,
DNALI1, CFAP44, TTC21A, CDHR4, MAP3K19, EPPIN-WFDC6, DRC5, CFAP45, CFAP77, TSNAXIP1, SPAG17, SPATS1, RIBC1, MORN5, SLC44A4, ODAD3, CAPSL, KNDC1, CLXN, CFAP58, CCDC74B, CCDC40, MAP6, ECRG4, SERPINI2,
DYNLRB2, FAM8A4P, RSPH10B, TTLL9, FABP6, ECT2L, BEST4, VWA3B, CFAP119, DNAAF3, TMEM231, CCDC33, CROCC2, NEK11, CFAP100, DYNLT5, DNAI7, ODAD4, TSPAN1, CRACDL, DNAJA4, TMEM232, APOBEC4, AKAP14, CROCC,
SPMIP6, OMG, CNGA4, GSTA2, C1orf87, ZMYND10, CFAP144, CFAP263, CCDC191, RAB36, SAXO4, HOATZ, CFAP61, SNTN, IFT172, RFX3, DYDC2, DNAH10, ANKRD66, PACRG, CYP2A13, STOX1, MDH1B, CFAP46, NWD1,
NEK10, LRRIQ1, SEC14L3, CYP4X1, TEX26, DNAH9, CCDC74A, RABL2A, DNAH6, CHST9, FHAD1, GSTA1, AK7, CCDC39, BPIFB1, TMEM190, NME5, DRC9, CFAP206, ARMC2, CDS1, C22orf15, ADGB, AK8, KIF19,
LRRC18, MROH9, IFT140, IFT27, DNAH3, CFAP210, USP43, DNAI3, ATP12A, CCDC181, WDR49, LYPD2, DZIP1L, DNAH12, PZP, SLPI, DNAJB13, OSCP1, LOC102723475, CABCOCO1, MAT1A, DYNLT4, LRRC4, SLC22A4, CATSPERD,
ANKRD65, HYDIN, CFAP47, CCDC170, DCST2, TUBA4B, P4HTM, TTLL10, DNAH5, CFAP99, CCDC187, CCDC60, LRGUK, ROPN1L, RFX2, FRMPD2, RP3-461P17.6, IFT54, RP4-735N21.1, MAPRE3, C1QTNF8, DRC12, DNAH2, PIERCE1, MNS1,
MUC15, EFHB, WFDC2, AGBL2, CLIC6, C6, MSMB, ARMC3, TEKT4, ZDHHC1, CCDC81, KATNIP, PRR18, RP11-409C19.2, ENKD1, CYP2F1, ARHGAP39, DNAH1, DRC10, CES4A, STMND1, CFAP184, STK36, WDR19, CWH43,
USP2, DENND6B, TSGA10, DRC2, DTHD1, GIPR, RP1, NME9, PPP1R14C, SCNN1G, NEK5, LZTFL1, CYP2J2, CCNO, ELF3, CEP126, CETN2, CALML4, VSTM2L, BICDL2, TRPV4, RGS22, CLDN8, ARMH1, SPATA6,
EFCAB10, FYB2, PLXNB1, SPEF2, DNAH7, PTPRT, CERS4, AGR3, RSPH10B2, RIIAD1, DRC7, SLFN13, RP11-331H2.4, MORN2, TTLL6, ANKK1, TJP3, LRIG1, ZNF473, SPAG1, RP11-1396O13.1, TTC29, VNN3P, PPP1R42, ST6GALNAC2
